Organism: Homo sapiens
Source: Probes & Drugs

Targets (16):
- ALDH1A1 (aldehyde dehydrogenase 1 family member A1): biochemical pActivity 4.5
- CYP1A2 (cytochrome P450 family 1 subfamily A member 2): biochemical pActivity 5.9
- CYP2C19 (cytochrome P450 family 2 subfamily C member 19): biochemical pActivity 5.5
- CYP2D6 (cytochrome P450 family 2 subfamily D member 6 (gene/pseudogene)): biochemical pActivity 7.6
- CYP3A4 (cytochrome P450 family 3 subfamily A member 4): biochemical pActivity 5.4
- EGFR (epidermal growth factor receptor): biochemical pActivity 4.72; cellular pActivity 4.46
- ERBB2 (erb-b2 receptor tyrosine kinase 2): biochemical pActivity 6.46
- FTL (ferritin light chain): biochemical pActivity 4.8
- HPGD (15-hydroxyprostaglandin dehydrogenase): biochemical pActivity 4.4
- HSD17B10 (hydroxysteroid 17-beta dehydrogenase 10): biochemical pActivity 4.65
- KMT2A (lysine methyltransferase 2A): biochemical pActivity 4.45
- LEF: biochemical pActivity 6.0
- MAPT (microtubule associated protein tau): biochemical pActivity 4.75
- MEN1 (menin 1): biochemical pActivity 4.45
- RORC (RAR related orphan receptor C): biochemical pActivity 5.05
- TP53 (tumor protein p53): biochemical pActivity 4.6

Compound: AG 825
